Organism: Homo sapiens
Source: Enrichr library PFOCR Pathways 2023
Set type: genes read from a pathway figure of a published paper
Resource: https://pfocr.wikipathways.org/

Genes (23):
APC AREG BAD CASP3 CASP9 EGF EGFR ERG HRAS MAK MAP2K1 MAPK1 MSH2 MSH3 MSH6 MTOR MYC POLK RALGDS RHOA RPS6KB1 SMAD4 SOS1

Gene list: PMC7390836 F4
Study: PMC7390836
